# HP_LAGOPHTHALMOS

Organism: Homo sapiens
Source: MSigDB 2026.2.Hs, Human Phenotype Ontology

Lagophthalmos. A condition in which the eyelids do not close to cover the eye completely. [PMID:20590416]

Members (31):
ABCA12, ALOXE3, DUX4L1, IKZF2, SMCHD1, KMT2D, CTNND1, ZMPSTE24, ASPRV1, KDM6A, DUX4, SULT2B1, TGM1, CYP4F22, PRR12, CDH1, DNMT3B, NGLY1, NIPAL4, HOXB1, ECEL1, HNRNPK, LMNA, MYMK, ALOX12B,
DLX4, SDR9C7, POLR3A, RIPK4, FRG1, LIPN

Exact source: HP:0030001
